microRNA set: cellular response to vitamin D (GO:0071305)
Species: Mus musculus
Database: miEAA, GO Annotations indirect mature

microRNAs (3):
mmu-miR-15a-5p mmu-miR-181a-5p mmu-miR-758-3p
